Phenotype: decreased erythrocyte osmotic fragility
Species: Mus musculus
Database: Mouse Genome Informatics, Mammalian Phenotype annotations of single-gene genotypes
Description: decreased propensity of erythrocytes to hemolyze when exposed to increasingly hypotonic saline solutions; seen in chronic liver disease, iron deficiency anemia, thalassemia, hyponatremia, polycythemia vera, and sickle cell anemia after splenectomy
Identifier: MP:0031084
Synonyms: decreased erythrocyte sensitivity to osmotic lysis; decreased RBC osmotic fragility; increased erythrocyte resistance to osmotic lysis; increased RBC resistance to osmotic lysis; increased red blood cell resistance to osmotic lysis; reduced erythrocyte osmotic fragility
Parent terms: is a abnormal erythrocyte osmotic lysis

Genes whose perturbation gives this phenotype (11):
- Aqp9 (aquaporin 9): Aqp9<tm1Nlsn>/Aqp9<tm1Nlsn> PMID:17636116
- Atp4a (ATPase, H+/K+ exchanging, gastric, alpha polypeptide): Atp4a<m1Btlr>/Atp4a<m1Btlr> PMID:21976678
- Exoc6 (exocyst complex component 6): Exoc6<hbd>/Exoc6<hbd> PMID:3960859; Exoc6<hbd>/Exoc6<hbd> PMID:4596202
- Fech (ferrochelatase): Fech<m1Pas>/Fech<m1Pas> PMID:1939658
- Gpi1 (glucose-6-phosphate isomerase 1): Gpi1<b-m1Neu>/Gpi1<b-m1Neu> PMID:8417789; Gpi1<b-m2Neu>/Gpi1<b-m2Neu> PMID:8417789
- Lcat (lecithin cholesterol acyltransferase): Lcat<tm1Nsa>/Lcat<tm1Nsa> PMID:11278414
- Man2a1 (mannosidase 2, alpha 1): Man2a1<tm1Jxm>/Man2a1<tm1Jxm> PMID:9230311
- Ppp1r15a (protein phosphatase 1, regulatory subunit 15A): Ppp1r15a<tm1.1Ajf>/Ppp1r15a<tm1.1Ajf> PMID:16478986
- Prkab1 (protein kinase, AMP-activated, beta 1 non-catalytic subunit): Prkab1<tm1b(KOMP)Wtsi>/Prkab1<tm1b(KOMP)Wtsi> PMID:27666489
- rol (resistance to osmotic lysis): rol/rol PMID:2731725
- Slc11a2 (solute carrier family 11 (proton-coupled divalent metal ion transporters), member 2): Slc11a2<mk>/Slc11a2<mk> PMID:5427253
